Gene set: abnormal mesangial cell morphology
Species: Mus musculus (genes given as human orthologs)
Database: Harmonizome dataset MPO Gene-Phenotype Associations
Description: any structural anomaly of the modified smooth muscle cells that are interposed between endothelial cells and the basement membrane in the central or stalk region of the capillary tuft of the renal glomerulus, which regulate blood flow by their contractile activity, and secrete extracellular matrix, prostaglandins, and cytokines; mesangial cells also have phagocytic activity, removing proteins and other molecules trapped in the glomerular basement membrane or filtration barrier (Mammalian Phenotype Ontology, MP_0005327)
Link: http://www.informatics.jax.org/searches/Phat.cgi?id=MP:0005327
Set type: phenotype
Association: gene-phenotype associations from phenotyping studies of knockout mice
Measurement: association by various assays depending on phenotype

Genes (34):
PKN1, TNFRSF13B, CD151, SYK, WT1, CEBPB, HPRT1, NOTCH2, NOS3, PDGFRB, MTA2, NPHS1, GPR4, LCAT, COL4A3, FOXC2, NFE2L2, TRAF3IP2, PKHD1, LYN, LAMA5, PDGFB, KIRREL1, ARHGDIA, COL4A5,
VEGFA, GADD45A, CD2AP, GDNF, MARK2, WAS, CLU, FAS, CFH
